# Aortic root aneurysm

Organism: Homo sapiens
Source: Human Phenotype Ontology gene annotations

An abnormal localized widening (dilatation) of the aortic root.

Genes with this phenotype in their diseases (76):
- ABL1 (ABL proto-oncogene 1, non-receptor tyrosine kinase): congenital heart defects and skeletal malformations syndrome (OMIM:617602, 2/6)
- ACTA2 (actin alpha 2, smooth muscle): Familial thoracic aortic aneurysm and aortic dissection (ORPHA:91387, occasional)
- AEBP1 (AE binding protein 1): Ehlers-Danlos syndrome, classic-like, 2 (OMIM:618000, 1/4); Classical-like Ehlers-Danlos syndrome type 2 (ORPHA:536532, occasional)
- AFF4 (ALF transcription elongation factor 4): Cognitive impairment-coarse facies-heart defects-obesity-pulmonary involvement-short stature-skeletal dysplasia syndrome (ORPHA:444077, occasional)
- ALDH1A2 (aldehyde dehydrogenase 1 family member A2): diaphragmatic hernia 4, with cardiovascular defects (OMIM:620025, 1/3)
- ALG5 (ALG5 dolichyl-phosphate beta-glucosyltransferase): Autosomal dominant polycystic kidney disease (ORPHA:730, occasional)
- ALG9 (ALG9 alpha-1,2-mannosyltransferase): Autosomal dominant polycystic kidney disease (ORPHA:730, occasional)
- ANGPTL6 (angiopoietin like 6): Familial cerebral saccular aneurysm (ORPHA:231160, occasional)
- ATP2B1 (ATPase plasma membrane Ca2+ transporting 1): intellectual developmental disorder, autosomal dominant 66 (OMIM:619910, 1/12)
- ATXN7L3 (ataxin 7 like 3): Harel-Tora neurodevelopmental syndrome (OMIM:621377, 1/8)
- B3GALT6 (beta-1,3-galactosyltransferase 6): B3GALT6-related spondylodysplastic Ehlers-Danlos syndrome (ORPHA:536467, occasional); Ehlers-Danlos syndrome, spondylodysplastic type, 2 (OMIM:615349, 3/10)
- B3GAT3 (beta-1,3-glucuronyltransferase 3): Larsen-like syndrome, B3GAT3 type (OMIM:245600)
- BGN (biglycan): Meester-Loeys syndrome (OMIM:300989, 13/15)
- BICC1 (BicC family RNA binding protein 1): Autosomal dominant polycystic kidney disease (ORPHA:730, occasional)
- CARS1 (cysteinyl-tRNA synthetase 1): microcephaly, developmental delay, and brittle hair syndrome (OMIM:618891, 1/4)
- CHST3 (carbohydrate sulfotransferase 3): Larsen-like syndrome, B3GAT3 type (OMIM:245600)
- COL1A1 (collagen type I alpha 1 chain): Classical Ehlers-Danlos syndrome (ORPHA:287, occasional)
- COL1A2 (collagen type I alpha 2 chain): Cardiac-valvular Ehlers-Danlos syndrome (ORPHA:230851, frequent)
- COL3A1 (collagen type III alpha 1 chain): Familial cerebral saccular aneurysm (ORPHA:231160, occasional)
- COL5A1 (collagen type V alpha 1 chain): Ehlers-Danlos syndrome, classic type, 1 (OMIM:130000, 14/42); Classical Ehlers-Danlos syndrome (ORPHA:287, occasional)
- COL5A2 (collagen type V alpha 2 chain): Classical Ehlers-Danlos syndrome (ORPHA:287, occasional)
- DHRS3 (dehydrogenase/reductase 3): craniosynostosis-scoliosis syndrome (OMIM:621499, 1/9)
- DNAJB11 (DnaJ heat shock protein family (Hsp40) member B11): Autosomal dominant polycystic kidney disease (ORPHA:730, occasional)
- DNMT3A (DNA methyltransferase 3 alpha): Tatton-Brown-Rahman syndrome (ORPHA:404443, very rare)
- EFEMP2 (EGF-like fibulin extracellular matrix protein 2): cutis laxa, autosomal recessive, type 1B (OMIM:614437, 1/1); Familial thoracic aortic aneurysm and aortic dissection (ORPHA:91387, occasional)
- ELN (elastin): Familial thoracic aortic aneurysm and aortic dissection (ORPHA:91387, occasional)
- EMILIN1 (elastin microfibril interfacer 1): arterial tortuosity-bone fragility syndrome (OMIM:620908, 4/6)
- ENG (endoglin): Familial cerebral saccular aneurysm (ORPHA:231160, occasional)
- ERCC6 (ERCC excision repair 6, chromatin remodeling factor): Cockayne syndrome type 3 (ORPHA:90324, very rare)
- ERCC8 (ERCC excision repair 8, CSA ubiquitin ligase complex subunit): Cockayne syndrome type 3 (ORPHA:90324, very rare)
- FBN1 (fibrillin 1): Neonatal Marfan syndrome (ORPHA:284979, frequent); Marfan syndrome (OMIM:154700, 45/58); progeroid and marfanoid aspect-lipodystrophy syndrome (OMIM:616914, 1/1); 1 more
- FBN2 (fibrillin 2): congenital contractural arachnodactyly (OMIM:121050, 11/22)
- FOXE3 (forkhead box E3): Familial thoracic aortic aneurysm and aortic dissection (ORPHA:91387, occasional)
- GANAB (glucosidase II alpha subunit): Autosomal dominant polycystic kidney disease (ORPHA:730, occasional)
- HEY2 (hes related family bHLH transcription factor with YRPW motif 2): Familial thoracic aortic aneurysm and aortic dissection (ORPHA:91387, occasional)
- HNRNPK (heterogeneous nuclear ribonucleoprotein K): Au-Kline syndrome (OMIM:616580, 1/2)
- IFT140 (intraflagellar transport 140): Autosomal dominant polycystic kidney disease (ORPHA:730, occasional)
- IPO8 (importin 8): VISS syndrome (OMIM:619472, 17/19)
- KANSL1 (KAT8 regulatory NSL complex subunit 1): Koolen-de Vries syndrome (OMIM:610443, 1/11)
- KCNH1 (potassium voltage-gated channel subfamily H member 1): Zimmermann-Laband syndrome 1 (OMIM:135500)
- KLHL20 (kelch like family member 20): neurodevelopmental disorder with early-onset seizures, facial dysmorphism, and behavioral abnormalities (OMIM:621390, 1/1)
- LMNA (lamin A/C): LMNA-related cardiocutaneous progeria syndrome (ORPHA:363618, very frequent)
- LOX (lysyl oxidase): aortic aneurysm, familial thoracic 10 (OMIM:617168, 5/5); Familial thoracic aortic aneurysm and aortic dissection (ORPHA:91387, occasional)
- MAT2A (methionine adenosyltransferase 2A): Familial thoracic aortic aneurysm and aortic dissection (ORPHA:91387, occasional)
- MFAP5 (microfibril associated protein 5): Familial thoracic aortic aneurysm and aortic dissection (ORPHA:91387, occasional)
- MID1 (midline 1): Opitz GBBB syndrome (ORPHA:2745, occasional)
- MYH11 (myosin heavy chain 11): Familial aortic dissection (ORPHA:229, frequent); Familial thoracic aortic aneurysm and aortic dissection (ORPHA:91387, occasional)
- MYLK (myosin light chain kinase): Familial thoracic aortic aneurysm and aortic dissection (ORPHA:91387, occasional)
- MYPN (myopalladin): Cap myopathy (ORPHA:171881, occasional)
- NEK8 (NIMA related kinase 8): Autosomal dominant polycystic kidney disease (ORPHA:730, occasional)
- NKAP (NFKB activating protein): intellectual developmental disorder, X-linked, syndromic, Hackmann-Di Donato type (OMIM:301039, 1/10)
- NPR3 (natriuretic peptide receptor 3): Boudin-Mortier syndrome (OMIM:619543, 2/4)
- PAN2 (poly(A) specific ribonuclease subunit PAN2): developmental delay with variable cardiac and renal congenital anomalies and dysmorphic facies (OMIM:621384, 1/5)
- PGM3 (phosphoglucomutase 3): immunodeficiency 23 (OMIM:615816, 1/8)
- PIGN (phosphatidylinositol glycan anchor biosynthesis class N): Multiple congenital anomalies-hypotonia-seizures syndrome (ORPHA:280633, occasional)
- PKD1 (polycystin 1, transient receptor potential channel interacting): Autosomal dominant polycystic kidney disease (ORPHA:730, occasional)
- PKD2 (polycystin 2, transient receptor potential cation channel): Autosomal dominant polycystic kidney disease (ORPHA:730, occasional)
- PPP1CB (protein phosphatase 1 catalytic subunit beta): Noonan syndrome-like disorder with loose anagen hair 2 (OMIM:617506, 1/8)
- PRKG1 (protein kinase cGMP-dependent 1): Familial thoracic aortic aneurysm and aortic dissection (ORPHA:91387, occasional)
- RAP1B (RAP1B, member of RAS oncogene family): thrombocytopenia 11 with multiple congenital anomalies and dysmorphic facies (OMIM:620654, 2/4)
- ROBO4 (roundabout guidance receptor 4): aortic valve disease 3 (OMIM:618496, 11/12)
- SLC2A10 (solute carrier family 2 member 10): Arterial tortuosity syndrome (ORPHA:3342, very frequent); arterial tortuosity syndrome (OMIM:208050, 2/16)
- SMAD2 (SMAD family member 2): Familial thoracic aortic aneurysm and aortic dissection (ORPHA:91387, occasional)
- SMAD3 (SMAD family member 3): Familial thoracic aortic aneurysm and aortic dissection (ORPHA:91387, occasional)
- SMAD4 (SMAD family member 4): Familial thoracic aortic aneurysm and aortic dissection (ORPHA:91387, occasional)
- SPECC1L (sperm antigen with calponin homology and coiled-coil domains 1 like): Teebi hypertelorism syndrome 1 (OMIM:145420, 1/2)
- TGFB2 (transforming growth factor beta 2): Loeys-Dietz syndrome 4 (OMIM:614816, 23/25); Familial thoracic aortic aneurysm and aortic dissection (ORPHA:91387, occasional)
- TGFB3 (transforming growth factor beta 3): Rienhoff syndrome (OMIM:615582, 1/1); Familial thoracic aortic aneurysm and aortic dissection (ORPHA:91387, occasional)
- TGFBR1 (transforming growth factor beta receptor 1): Loeys-Dietz syndrome 1 (OMIM:609192, 39/40); Familial thoracic aortic aneurysm and aortic dissection (ORPHA:91387, occasional)
- TGFBR2 (transforming growth factor beta receptor 2): Loeys-Dietz syndrome 2 (OMIM:610168, 19/20); Familial thoracic aortic aneurysm and aortic dissection (ORPHA:91387, occasional)
- TGFBR3 (transforming growth factor beta receptor 3): Familial cerebral saccular aneurysm (ORPHA:231160, occasional)
- THSD1 (thrombospondin type 1 domain containing 1): Familial cerebral saccular aneurysm (ORPHA:231160, occasional)
- THSD4 (thrombospondin type 1 domain containing 4): aortic aneurysm, familial thoracic 12 (OMIM:619825, 5/11); Familial thoracic aortic aneurysm and aortic dissection (ORPHA:91387, occasional)
- TPM2 (tropomyosin 2): Cap myopathy (ORPHA:171881, occasional)
- TPM3 (tropomyosin 3): Cap myopathy (ORPHA:171881, occasional)
- ZFX (zinc finger protein X-linked): intellectual developmental disorder, X-linked, syndromic 37 (OMIM:301118, 1/14)

Genes in whose patients this phenotype was looked for and not seen (1):
- FBN1 : ectopia lentis 1, isolated, autosomal dominant (OMIM:129600, 0/44)

Identifier: HP:0002616
Synonyms: Bulge in wall of root of large artery that carries blood away from heart; Enlarged aortic root; Increased aortic root diameter
Parent terms: is a Thoracic aortic aneurysm
